Organism: Homo sapiens
Source: ChEA3 tissue library, all tissues
Content: genes co-expressed with the factor in samples of this tissue

Co-expressed genes (300):
RP11-457K10.2 HMGB1P46 RBM22P4 RP11-456P18.2 DDX53 OTOP2 RP11-989E6.13 POTED CTD-2135J3.4 RP11-368J22.2 TBCAP2 STXBP6 PDE4DIPP4 FABP5P3 RP1-21O18.3 CTC-479C5.6 OPN4 RDH12 RP11-296E7.1 GPBAR1 RP11-348H3.2 COPS2 RPRML RP11-46I8.1 PRDM13
RP11-652G5.1 IMPA1 ANGPTL5 RGPD8 MLLT10P1 RPL7L1P10 RPS10P2 CTC-209L16.1 HOXD3 FASTKD5 USP9Y GSTCD PLPPR1 RP11-173G21.1 RP11-467H10.1 PIK3C3 ZNF324B RP11-1012A1.4 RCOR3 PGAP4 SPANXN1 SLC2A11 AC127070.1 OR7E117P GPX6
RP1-146I3.1 SERPINI2 TMEM121 CNKSR1 ZPLD1 UBE2A PDCD6IPP1 RP11-460E7.8 HLA-K KIZ OSBPL11 RP11-163E9.1 ADGRL3 KHDRBS2 ZNF776 RPS7P8 RP11-576N17.3 IL37 ZNF222 NT5M RP11-403I13.9 FAM199X RP11-312A15.3 NAP1L3 OR7E125P
CHAF1B CDH12 FSD1 IPO11 CCDC25 GTF2B PSG8 ZNF628 C1orf52 CXXC1P1 CTD-2542C24.2 ZNG1F BLOC1S2 ODAPH TMTC4 RP11-167N24.3 FRMD5 ALS2 FAM86EP RP11-1084A12.1 RP11-577H5.1 ANKRD49 MED4 PTRHD1 TAFA2
TMEM38B KIAA0753 TANK CRNKL1 RP5-1052I5.2 RAPGEF6 NOP16 IDI2 SSX7 RANBP17 HUNK KRABD5 OTUD7A SWT1 RP11-724O16.1 NOSTRIN DENND10P1 ANKDD1B HES5 AL355480.4 RPGR CYP4F62P RPL35P6 RPL7P35 MYADML
ME3 RP3-472M2.2 PMS2P1 RP11-203I2.2 RACK1 RBM18 AC079767.3 FFAR2 RP11-46A10.6 ENTPD7 RPL3P13 TTLL1 TSSC4 ARL6IP6 SLC6A16 ZFP41 SLC23A2 ZNF551 LSM1 IKZF4 TRO UBE2W RPL30P11 C1QTNF9 RPS15AP27
TMEM240 DCTN6 C18orf54 ZWILCH HYCC1 IFTAP TRMT10C CBLB RBPJ SGCE RP13-15M17.1 AKTIP KBTBD2 PROKR1 ZNF788P TFG AL353662.1 IBTK FOXP2 GABRG3 RPS15AP40 ARK2N PTGDR VPS53 SULT2B1
CDC27P1 CDK10 LUZP1 DNAL4 CCDC90B PSPH MPHOSPH6 MAIP1 OR7E26P CTB-50L17.2 LHX3 TMPRSS3 KB-1562D12.2 ANOS1 CYP4F30P CCDC191 OR7A5 C21orf91 CCDC172 RPL36P18 ERCC8 RP11-33E24.3 RP11-95M15.2 RP11-321C24.4 UBR1
LCMT1 RP11-266K4.1 CYP4F29P SETDB2 WAPL SYT2 RP3-393P12.1 EDC3 KNOP1P2 HINT1P2 COPS9 ZNF71 PAIP1 ZNF582 OTUB2 TEX14BP METTL8 ZNF292 MARS1 GMNN SUCLA2P3 COQ5 STYXL1 AC093106.6 RPAP1
RASL11B USP30 CACNB3 ZNF730 USP37 ARHGAP42P5 ARGFXP2 ZNF37BP BAZ2B MTCYBP14 UTP14A CASP16P CZIB TTC12 CHD6 SLAIN2 PRDM7 RP11-504P24.3 SKP1 VPS26A ACTG1P10 CDK4P1 RP11-53I6.1 HMGXB4 RNF2P1
DNAI7 PMPCA FDXACB1 PSG11 RP11-6L6.2 SMC1B FBXO11 SVBP ZNF492 RP11-8P13.1 UFM1 RP11-365O16.1 TOE1 ZNF347 HEMK2 TAF9 GSDME CRHR2 PLCXD1 RP11-217O12.1 RPS10P14 MTIF2 ALG1L1P DHX57 PCYT1B
RP11-257K9.8 CHST8 SEC22C POLR2MP1 ZNF568 TMEM89 GFRA2 RPL7AP38 PATE4 CTD-2651B20.2 VENTX POMGNT2 RP11-240B13.2 MMAB MTHFD2 GLRX3P2 HMGB1P14 MC2R SLC36A4 DNM1L CHL1 RPL3P11 AC090154.1 AC104308.2 BTBD17

Transcription factor: ZNF256 (zinc finger protein 256)
